Organism: Mus musculus (genes given as human orthologs)
Source: Harmonizome dataset MPO Gene-Phenotype Associations
Set type: phenotype
Association: gene-phenotype associations from phenotyping studies of knockout mice
Measurement: association by various assays depending on phenotype

Genes (122):
- ADORA2A (adenosine A2a receptor)
- GDNF (glial cell derived neurotrophic factor)
- PPM1L (protein phosphatase, Mg2+/Mn2+ dependent 1L)
- ADRB2 (adrenoceptor beta 2)
- CYP11B1 (cytochrome P450 family 11 subfamily B member 1)
- COL3A1 (collagen type III alpha 1 chain)
- KCNN4 (potassium calcium-activated channel subfamily N member 4)
- IRS1 (insulin receptor substrate 1)
- AGTR1 (angiotensin II receptor type 1)
- DLL1 (delta like canonical Notch ligand 1)
- CACNA1B (calcium voltage-gated channel subunit alpha1 B)
- GPER1 (G protein-coupled estrogen receptor 1)
- CD44 (CD44 molecule (IN blood group))
- MKKS (MKKS centrosomal shuttling protein)
- CRHR2 (corticotropin releasing hormone receptor 2)
- P2RX4 (purinergic receptor P2X 4)
- XBP1 (X-box binding protein 1)
- DDAH1 (dimethylarginine dimethylaminohydrolase 1)
- PTGER2 (prostaglandin E receptor 2)
- SIRT3 (sirtuin 3)
- TRPC6 (transient receptor potential cation channel subfamily C member 6)
- PTGER1 (prostaglandin E receptor 1)
- SMAD6 (SMAD family member 6)
- LRRK2 (leucine rich repeat kinase 2)
- WNK4 (WNK lysine deficient protein kinase 4)
- ZRANB2 (zinc finger RANBP2-type containing 2)
- ELN (elastin)
- LEPR (leptin receptor)
- PTGS2 (prostaglandin-endoperoxide synthase 2)
- PTGS1 (prostaglandin-endoperoxide synthase 1)
- KRAS (KRas proto-oncogene, GTPase)
- ADM (adrenomedullin)
- WNK1 (WNK lysine deficient protein kinase 1)
- SLC4A5 (solute carrier family 4 member 5)
- CAV1 (caveolin 1)
- CHGA (chromogranin A)
- NOS3 (nitric oxide synthase 3)
- HPRT1 (hypoxanthine phosphoribosyltransferase 1)
- SMTN (smoothelin)
- KCNK6 (potassium two pore domain channel subfamily K member 6)
- CDKN1C (cyclin dependent kinase inhibitor 1C)
- VAV2 (vav guanine nucleotide exchange factor 2)
- EDNRB (endothelin receptor type B)
- DRD2 (dopamine receptor D2)
- ARL6 (ARF like GTPase 6)
- NOS2 (nitric oxide synthase 2)
- PODXL (podocalyxin like)
- IDUA (alpha-L-iduronidase)
- CTSA (cathepsin A)
- ADD2 (adducin 2)
- ACE2 (angiotensin converting enzyme 2)
- EDN1 (endothelin 1)
- FSTL3 (follistatin like 3)
- CTH (cystathionine gamma-lyase)
- HRAS (HRas proto-oncogene, GTPase)
- TGFB1 (transforming growth factor beta 1)
- GUCY1A1 (guanylate cyclase 1 soluble subunit alpha 1)
- P2RX1 (purinergic receptor P2X 1)
- SLC2A8 (solute carrier family 2 member 8)
- TAL1 (TAL bHLH transcription factor 1, erythroid differentiation factor)
- CYP11B2 (cytochrome P450 family 11 subfamily B member 2)
- CORIN (corin, serine peptidase)
- NEDD4L (NEDD4 like E3 ubiquitin protein ligase)
- COMT (catechol-O-methyltransferase)
- SOX13 (SRY-box transcription factor 13)
- AGXT2 (alanine--glyoxylate aminotransferase 2)
- CYP4A11 (cytochrome P450 family 4 subfamily A member 11)
- CALCB (calcitonin related polypeptide beta)
- RNLS (renalase, FAD dependent amine oxidase)
- VAV3 (vav guanine nucleotide exchange factor 3)
- RAMP1 (receptor activity modifying protein 1)
- PTGIS (prostaglandin I2 synthase)
- PDC (phosducin)
- IGF1 (insulin like growth factor 1)
- ADIPOQ (adiponectin, C1Q and collagen domain containing)
- GUCY1B1 (guanylate cyclase 1 soluble subunit beta 1)
- TLR5 (toll like receptor 5)
- SCNN1B (sodium channel epithelial 1 subunit beta)
- RGS2 (regulator of G protein signaling 2)
- RAMP2 (receptor activity modifying protein 2)
- FKBP1B (FKBP prolyl isomerase 1B)
- ABCB10 (ATP binding cassette subfamily B member 10)
- BRS3 (bombesin receptor subtype 3)
- KCNJ11 (potassium inwardly rectifying channel subfamily J member 11)
- ADORA2B (adenosine A2b receptor)
- NPR1 (natriuretic peptide receptor 1)
- NR3C1 (nuclear receptor subfamily 3 group C member 1)
- MPV17 (mitochondrial inner membrane protein MPV17)
- ESR2 (estrogen receptor 2)
- AGT (angiotensinogen)
- SLC6A18 (solute carrier family 6 member 18)
- DRD5 (dopamine receptor D5)
- CD47 (CD47 molecule)
- SLC2A4 (solute carrier family 2 member 4)
- PRKG1 (protein kinase cGMP-dependent 1)
- ABCC9 (ATP binding cassette subfamily C member 9)
- ASL (argininosuccinate lyase)
- NCALD (neurocalcin delta)
- SLC12A6 (solute carrier family 12 member 6)
- KCNMA1 (potassium calcium-activated channel subfamily M alpha 1)
- GUCA2B (guanylate cyclase activator 2B)
- PCSK2 (proprotein convertase subtilisin/kexin type 2)
- NCF1 (neutrophil cytosolic factor 1)
- PNMT (phenylethanolamine N-methyltransferase)
- THBS1 (thrombospondin 1)
- HSD11B2 (hydroxysteroid 11-beta dehydrogenase 2)
- IRS2 (insulin receptor substrate 2)
- FOLH1 (folate hydrolase 1)
- VDR (vitamin D receptor)
- SLC4A7 (solute carrier family 4 member 7)
- CACNB3 (calcium voltage-gated channel auxiliary subunit beta 3)
- IER3 (immediate early response 3)
- AGTR2 (angiotensin II receptor type 2)
- GSE1 (Gse1 coiled-coil protein)
- PPARG (peroxisome proliferator activated receptor gamma)
- APEX1 (apurinic/apyrimidinic endodeoxyribonuclease 1)
- ACE (angiotensin I converting enzyme)
- NPPA (natriuretic peptide A)
- KCNMB1 (potassium calcium-activated channel subfamily M regulatory beta subunit 1)
- DRD3 (dopamine receptor D3)
- AGTRAP (angiotensin II receptor associated protein)
- POMC (proopiomelanocortin)

Set: increased systemic arterial blood pressure
increased tension of the blood within the systemic arteries (Mammalian Phenotype Ontology, MP_0002842)
Link: http://www.informatics.jax.org/searches/Phat.cgi?id=MP:0002842
